Gene list: Arteriosclerosis
Species: Homo sapiens
Database: Harmonizome dataset HuGE Navigator Gene-Phenotype Associations
Description: An artery disease that is characterized by a thickening and hardening of arterial walls in the arteries. (Human Disease Ontology, DOID_2349)
Set type: phenotype
Association: gene-phenotype associations by automated GWAS curation
Measurement: genetic association by text-mining

Genes (90):
TNFRSF1A, LTA, VDR, IL1B, ESR1, SELE, CETP, CX3CR1, APOA4, LDLR, MGP, CYP2E1, ACE, FCGR2A, ITGA2, ADD1, PTGDS, CCL2, IGF1, PLA2G7, MTHFR, APOE, PPARG, PLAT, PON2,
HFE, F13A1, LTC4S, APOB, HTR2A, ADRB2, P2RY12, SERPINE1, TNFSF4, FGB, HMOX1, RETN, F2, ENPP1, IL1A, ADRB3, F7, ITGA2B, PON1, ALOX5AP, PPARA, CBS, CYP1A1, GDF15, HSPA4,
IL10, PPP1R3A, SREBF1, AR, GSTM1, MBL2, LIPC, AGT, GP1BA, PTGS2, APOC3, ABCA1, CD14, CYP11B2, USF1, ITGB3, LPL, IFNG, IL6, NOS3, CRP, PECAM1, GNB3, APOA5, MPO,
CD40, WRN, PTPN1, F5, GSTT1, MMP9, MMP13, TLR4, CAPN10, TNF, IL1RN, CYBA, NPY, F8, AGTR1
